WNK4 (Homo sapiens): relations recorded in MSigDB transcription factor motif sets

WNK4 has its expression controlled by CBFA2T2; CBFA2T3; FOXA1; GTF2A1; GTF2A2; GTF3A; HNF4A; LEF1; MAZ; MEIS1; MYOG; NR1H4; PAX4; REPIN1; RUNX1; TFAP2A.